regulation of translation, ncRNA-mediated
Escherichia coli K-12, Gene Ontology annotations

Any process, mediated by small non-coding RNAs, that modulates the frequency, rate or extent that mRNAs are effectively translated into protein.

Identifier: GO:0045974
Parent terms: is a regulation of translation
Child terms with annotated genes: positive regulation of translation, ncRNA-mediated (1)
Aspect: biological process
Evidence codes: IBA biological aspect of ancestor

Genes annotated directly (1):
- hfq (RNA-binding protein Hfq): involved in, IBA
